Organism: Homo sapiens
Source: Harmonizome dataset GO Biological Process Annotations 2015
Set type: biological process

Genes (24):
- BCL11B (BCL11 transcription factor B)
- BRAF (B-Raf proto-oncogene, serine/threonine kinase)
- CARD11 (caspase recruitment domain family member 11)
- CCR7 (C-C motif chemokine receptor 7)
- CD1D (CD1d molecule)
- CD28 (CD28 molecule)
- CD3D (CD3 delta subunit of T-cell receptor complex)
- CD3E (CD3 epsilon subunit of T-cell receptor complex)
- CD4 (CD4 molecule)
- CD74 (CD74 molecule)
- DOCK2 (dedicator of cytokinesis 2)
- FAS (Fas cell surface death receptor)
- GATA3 (GATA binding protein 3)
- GLI3 (GLI family zinc finger 3)
- IL15 (interleukin 15)
- ITPKB (inositol-trisphosphate 3-kinase B)
- JAG2 (jagged canonical Notch ligand 2)
- MINK1 (misshapen like kinase 1)
- SHH (sonic hedgehog signaling molecule)
- SRF (serum response factor)
- STK11 (serine/threonine kinase 11)
- SYK (spleen associated tyrosine kinase)
- THEMIS (thymocyte selection associated)
- ZAP70 (zeta chain of T cell receptor associated protein kinase 70)

Gene set: t cell selection
The process in which T cells that express T cell receptors that are restricted by self MHC protein complexes and tolerant to self antigens are selected for further maturation. (Gene Ontology, GO_0045058)
Link: http://amigo.geneontology.org/amigo/term/GO:0045058
